GO term: DNA binding
Species: Sus scrofa
Database: Gene Ontology annotations
Description: Any molecular function by which a gene product interacts selectively and non-covalently with DNA (deoxyribonucleic acid).
Identifier: GO:0003677
Parent terms: is a nucleic acid binding
Child terms with annotated genes: DNA secondary structure binding (29); bent DNA binding (1); damaged DNA binding (52); double-stranded DNA binding (1328); single-stranded DNA binding (95); DNA binding, bending (13); recombination hotspot binding (1); chromatin DNA binding (74); sequence-specific DNA binding (1395); DNA end binding (3); triplex DNA binding (2); G-quadruplex DNA binding (8); flap-structured DNA binding (1)
Aspect: molecular function
Further genes annotated only to more specific terms: 801
Evidence codes: IBA biological aspect of ancestor; IDA direct assay; IEA electronic annotation; IMP mutant phenotype; ISS sequence or structural similarity

Genes annotated directly (7):
- MYOD1 (myogenic differentiation 1): contributes to, IEA; ISS
- CGAS (cyclic GMP-AMP synthase): enables, ISS; IEA
- LHX3 (LIM homeobox 3): enables, IDA PMID:10195693; IEA
- PPARGC1A (PPARG coactivator 1 alpha): enables, ISS; IEA
- TNP1 (transition protein 1): enables, IEA; ISS; IBA
- JUN (Jun proto-oncogene, AP-1 transcription factor subunit): enables, IMP PMID:25110868; IEA
- HMGB2 (high mobility group box 2): enables, IDA PMID:11275566; IEA

Genes annotated directly: enables, IEA; ISS (11):
MEF2C, MYC, NR5A1, RTF2, SOX10, SOX9, SREBF1, STAT3, STAT5A, STAT5B, TP53

Genes annotated directly: enables, IEA (1021):
A0A286ZYL9, A0A287A1S9, A0A287A7T3, A0A287AGK9, A0A287B5T7, A0A287B9F8, A0A287BKF7, A0A287BPL9, A0A4X1SFM0, A0A4X1SY47, A0A4X1U928, A0A5G2QGE6, A0A5G2QM61, A0A5G2R9I0, A0A5G2RMZ1, A0A8D0PET1, A0A8W4F7R9, A0A8W4F847, A0A8W4F948, A0A8W4FE12, A0A8W4FFW1, A0A8W4FH65, A0A8W4FKF4, A0A8W4FLR5, A0A8W4FM65,
A0A8W4FP24, A0A8W4FQI9, ADNP, ADNP2, AGER, AHR, AIFM2, AIRE, AKAP8, AKAP8L, AKAP9, ALX1, ALX3, ALX4, APEX1, APEX2, AR, ARID1A, ARID1B, ARID4A, ARID4B, ARID5A, ARID5B, ARX, ASH1L,
ASXL1, ASXL2, ASXL3, ATF1, ATF2, ATF3, ATF4, ATF7, ATOH1, BACH1, BACH2, BANP, BARHL1, BARHL2, BARX1, BARX2, BATF, BATF2, BATF3, BAZ2A, BAZ2B, BBX, BCCIP, BEND3, BEND4,
BEND6, BEND7, BHLHA15, BHLHE40, BHLHE41, BLM, BRCA1, BRIP1, BSX, BTAF1, CAMTA1, CAMTA2, CARF, CCDC25, CCNT1, CDC5L, CDX1, CDX2, CDX4, CEBPA, CEBPD, CEBPG, CENPA, CENPC, CENPS,
CENPT, CENPW, CERS2, CERS3, CERS4, CERS5, CERS6, CFP, CHD4, CHD8, CIC, CLOCK, COLEC11, CREB1, CREB5, CREM, CRX, CTCFL, CUTAL, CUX1, CUX2, CXXC1, CXXC4, CXXC5, DBX1,
DBX2, DCLRE1A, DDX11, DDX3X, DDX41, DEAF1, DEK, DFFB, DHX58, DLX1, DLX2, DLX3, DLX4, DLX5, DLX6, DMBX1, DMC1, DMRT1, DMRT2, DMRT3, DMRTA1, DMRTA2, DMRTC2, DMTF1, DNA2,
DNAJC2, DNMT3A, DNTT, DNTTIP1, DOT1L, DPRX, DRGX, E2F1, E2F3, E2F4, E2F6, E2F7, E2F8, E4F1, EBF1, EBF2, EBF3, EBF4, EDF1, EEPD1, EGR1, EGR2, EHF, ELF1, ELF2,
ELF3, ELF4, ELF5, ELK3, ELK4, EME1, EME2, EMX1, EMX2, EN1, EN2, ENDOV, EOMES, EP300, EP400, EPAS1, ERCC2, ERCC3, ERCC5, ERF, ERFL, ERG, ESR1, ESR2, ESRRA,
ESRRB, ESRRG, ETS1, ETS2, ETV1, ETV2, ETV3, ETV4, ETV5, ETV6, ETV7, EVX1, EVX2, EXO1, F1S1P4, F1STP6, F2Z581, F2Z5K9, FAN1, FANCM, FBH1, FBXL19, FBXO21, FEN1, FEV,
FLI1, FOS, FOSB, FOSL1, FOSL2, FOXA1, FOXA2, FOXA3, FOXB1, FOXB2, FOXC1, FOXC2, FOXD1, FOXD2, FOXD3, FOXD4, FOXE1, FOXE3, FOXF1, FOXF2, FOXG1, FOXI1, FOXI2, FOXI3, FOXJ1,
FOXJ2, FOXJ3, FOXK1, FOXK2, FOXL1, FOXL3, FOXM1, FOXN1, FOXN2, FOXN3, FOXN4, FOXO1, FOXO3, FOXO4, FOXO6, FOXP1, FOXP2, FOXP3, FOXP4, FOXQ1, FOXR1, FOXR2, FOXS1, GABPA, GATA1,
GATA4, GATA5, GATA6, GBX1, GBX2, GCFC2, GCM1, GCM2, GEN1, GLIS1, GLIS2, GMEB1, GMEB2, GPBP1, GPBP1L1, GRHL1, GSC, GSC2, GSX1, GSX2, GTF2A1, GTF2B, GTF2E2, GTF2F1, GTF2F2,
GTF2I, GTF2IRD1, GTF3A, GTF3C1, H1-0, H1-10, H1-6, H1-8, H2AB2, H2AC1, H2AC12, H2AC14, H2AC18, H2AC20, H2AC21, H2AC25, H2AC4, H2AC6, H2AC7, H2AJ, H2AL1Q, H2AX, H2AZ1, H2AZ2, H3-3A,
H3C14, H3C4, HAND1, HBP1, HDAC3, HDAC4, HDX, HELT, HEMK1, HES1, HES2, HES4, HES5, HES6, HES7, HESX1, HEY1, HEY2, HEYL, HHEX, HIF1A, HIF3A, HINFP, HIVEP1, HLX,
HMBOX1, HMG20A, HMG20B, HMGA1, HMGA2, HMGB1, HMGB3, HMGB4, HMGXB3, HMGXB4, HMX1, HMX2, HMX3, HNF1A, HNF1B, HNF4A, HNF4G, HOMEZ, HOPX, HOXA1, HOXA10, HOXA11, HOXA13, HOXA2, HOXA3,
HOXA4, HOXA5, HOXA7, HOXA9, HOXB1, HOXB13, HOXB2, HOXB3, HOXB4, HOXB5, HOXB6, HOXB7, HOXB8, HOXB9, HOXC10, HOXC11, HOXC12, HOXC13, HOXC4, HOXC5, HOXC6, HOXC8, HOXC9, HOXD1, HOXD10,
HOXD11, HOXD12, HOXD13, HOXD3, HOXD4, HOXD8, HOXD9, HSF1, HSF2, IFIH1, IGHMBP2, IKZF1, IKZF3, ILF3, IMPDH1, ING2, INO80, IRF1, IRF2, IRF3, IRF4, IRF5, IRF6, IRF7, IRF8,
IRF9, IRX1, IRX2, IRX3, IRX4, IRX5, IRX6, ISL1, ISL2, ISX, JARID2, JDP2, JUNB, KAT6A, KAT6B, KCNIP3, KDM2A, KDM2B, KDM5A, KDM5B, KDM5C, KDM5D, KIF22, KIN, KLF15,
KLF16, KLF5, KLF7, KMT2A, KMT2B, LBX1, LBX2, LCORL, LEF1, LEP, LHX1, LHX2, LHX4, LHX5, LHX6, LHX8, LHX9, LIG1, LIG3, LMX1A, LMX1B, LOC100152623, LOC100156985, LOC100157664, LOC100359361,
LOC100513450, LOC100516615, LOC100517161, LOC100520903, LOC100620992, LOC100622780, LOC100624295, LOC100624329, LOC100737108, LOC102158190, LOC102165761, LOC106504154, LOC110255212, LOC110258874, LOC110261320, LOC110261334, LYL1, MACROH2A1, MACROH2A2, MAF, MAFA, MAFB, MAFF, MAFG, MAFK,
MAJIN, MAP1S, MBD1, MBD2, MBD3, MBD4, MBD5, MBD6, MCM2, MCM3, MCM4, MCM5, MCM6, MCM7, MCM8, MCM9, MCPH1, MECP2, MED1, MEF2A, MEF2B, MEF2D, MEIOSIN, MEIS1, MEIS2,
MEIS3, MEN1, MEOX1, MEOX2, MGA, MITF, MIXL1, MKX, MNT, MNX1, MORC3, MPG, MSH2, MSH6, MSX1, MSX2, MTERF2, MUS81, MUTYH, MYB, MYBBP1A, MYBL1, MYBL2, MYO18A, MYPOP,
MYRFL, MYSM1, NACC1, NACC2, NANOG, NCOA1, NCOR1, NCOR2, NEFH, NEIL1, NEIL2, NEIL3, NEURL4, NEUROD1, NEUROD2, NFAT5, NFATC1, NFATC2, NFATC3, NFATC4, NFE2, NFE2L1, NFE2L2, NFE2L3, NFIA,
NFIB, NFIC, NFIL3, NFILZ, NFIX, NFKB1, NFKB2, NFKBIZ, NFYA, NFYB, NFYC, NKX1-1, NKX1-2, NKX2-1, NKX2-2, NKX2-3, NKX2-4, NKX2-5, NKX2-6, NKX2-8, NKX3-1, NKX3-2, NKX6-1, NKX6-2, NKX6-3,
NME1, NOBOX, NOSTRIN, NOTO, NPAS2, NR1D1, NR1D2, NR1H2, NR1H3, NR1H4, NR1I2, NR1I3, NR2C1, NR2C2, NR2E1, NR2E3, NR2F1, NR2F2, NR2F6, NR3C1, NR3C2, NR4A1, NR4A2, NR4A3, NR5A2,
NR6A1, NRL, NSD2, NTHL1, NUPR1, ONECUT1, ONECUT2, ONECUT3, ORC3, ORC4, ORC6, OTUD7A, OTUD7B, OTX1, OTX2, OVOL2, OVOL3, P62802, PARP1, PAX1, PAX2, PAX3, PAX4, PAX5, PAX6,
PAX7, PAX9, PAXBP1, PBRM1, PBX1, PBX2, PBX3, PBX4, PCBP1, PCBP2, PCBP3, PCNA, PDCD5, PDS5B, PDX1, PGBD1, PGR, PHOX2A, PHOX2B, PIAS2, PIAS4, PIN4, PITX1, PITX2, PITX3,
PKNOX1, PKNOX2, PKP1, PKP2, PLAGL1, PMS1, PMS2, POGK, POGZ, POLA1, POLA2, POLB, POLD1, POLD2, POLDIP2, POLE, POLE2, POLG, POLK, POLL, POLM, POLN, POLQ, POLR1A, POLR1B,
POLR1C, POLR1D, POLR1E, POLR2A, POLR2B, POLR2E, POLR2F, POLR2J, POLR2K, POLR2L, POLR3A, POLR3B, POLR3C, POLR3D, POLRMT, POT1, POU1F1, POU2AF1, POU2AF2, POU2AF3, POU2F1, POU2F2, POU2F3, POU3F1, POU3F2,
POU3F3, POU3F4, POU4F1, POU4F2, POU4F3, POU5F1, POU6F1, POU6F2, PPARA, PPARD, PPARG, PRDM12, PRIM2, PRM1, PRM2, PROP1, PROX1, PROX2, PRRX1, PRRX2, PTF1A, PTGES2, PURA, RABGEF1, RAD18,
RAD50, RAD51, RAD51AP1, RAD51B, RAD51C, RAG1, RAG2, RARA, RARB, RARG, RAX, RAX2, RBPJ, RBPJL, RC3H2, REL, RELA, RELB, REV1, REV3L, RFC2, RFC4, RFC5, RFFL, RFX1,
RFX2, RFX3, RFX4, RFX5, RFX6, RFX7, RFX8, RORA, RORB, RORC, RPA1, RPA2, RPA3, RPL7, RTEL1, RTF1, RUNX1, RUNX2, RUNX3, RXRA, RXRB, RXRG, SAMD1, SAMD11, SAP30L,
SATB1, SATB2, SEBOX, SETBP1, SETDB1, SETDB2, SFPQ, SHOX2, SHPRH, SIM1, SIM2, SIN3A, SIRT6, SIX1, SIX2, SIX3, SIX4, SIX5, SIX6, SLC2A12, SLPI, SLX4, SMARCB1, SMARCE1, SNAPC4,
SOX1, SOX11, SOX12, SOX13, SOX14, SOX17, SOX18, SOX2, SOX21, SOX3, SOX30, SOX4, SOX5, SOX6, SOX7, SOX8, SP1, SP100, SP110, SP140, SPDEF, SPHK1, SPI1, SPIB, SPIC,
SPO11, SPRTN, SRCAP, SREBF2, SRF, SRY, SSBP1, SSRP1, STAT1, STAT2, STAT4, STAT6, SUB1, SUPT6H, SUPV3L1, TADA2A, TAF10, TAF11, TAF13, TAF1A, TAF9, TBPL2, TBR1, TBX1, TBX10,
TBX15, TBX18, TBX19, TBX2, TBX20, TBX21, TBX22, TBX3, TBX4, TBX5, TBX6, TBXT, TCF3, TCF7, TCF7L1, TCF7L2, TCFL5, TDG, TDP2, TEAD1, TEAD2, TEAD3, TEAD4, TERF1, TERF2,
TERT, TET1, TET3, TFAP2C, TFAP2E, TFAP4, TFDP1, TFDP2, TFEB, TGIF1, TGIF2, THAP1, THAP11, THAP12, THAP2, THAP3, THAP4, THAP5, THAP6, THAP7, THAP8, THRA, THRB, TIAL1, TLR8,
TLX1, TLX2, TLX3, TMPO, TNFAIP3, TNP2, TOP1, TOP1MT, TOP2A, TOP2B, TOP3A, TOP3B, TOPORS, TOX, TOX2, TOX3, TOX4, TP63, TP73, TREX1, TRIM16, TRIM28, TTC5, TWNK, UBTF,
UIMC1, UNCX, UPF1, USF2, VAX1, VAX2, VDR, VENTX, VSX1, VSX2, WDHD1, WDR48, WRN, WRNIP1, WT1, XPC, XRCC2, XRCC3, XRCC5, XRCC6, ZBED1, ZBED2, ZBED4, ZBED5, ZBED6,
ZBP1, ZBTB16, ZBTB17, ZBTB26, ZBTB32, ZBTB49, ZBTB6, ZBTB7A, ZBTB7B, ZEB1, ZFAND3, ZFAND5, ZFAND6, ZFHX2, ZFHX3, ZFHX4, ZFX, ZHX1, ZHX2, ZHX3, ZKSCAN1, ZMYND11, ZNF146, ZNF219, ZNF22,
ZNF239, ZNF251, ZNF300, ZNF326, ZNF341, ZNF432, ZNF467, ZNF473, ZNF502, ZNF512, ZNF512B, ZNF513, ZNF544, ZNF577, ZNF605, ZNF628, ZNF630, ZNF711, ZNF74, ZNF768, ZZZ3

Genes annotated directly: enables, IEA; IBA (49):
- TSHZ2 (teashirt zinc finger homeobox 2)
- TRNP1 (TMF1 regulated nuclear protein 1)
- A0A5G2QDQ9
- CHD3 (chromodomain helicase DNA binding protein 3)
- LIG4 (DNA ligase 4)
- RFC1 (replication factor C subunit 1)
- TIGD2 (tigger transposable element derived 2)
- H2BC21 (H2B clustered histone 21)
- A0A8W4FA99
- SMARCA5 (SWI/SNF related, matrix associated, actin dependent regulator of chromatin, subfamily a, member 5)
- ARID3C (AT-rich interaction domain 3C)
- TIGD5 (tigger transposable element derived 5)
- TSHZ1 (teashirt zinc finger homeobox 1)
- CENPB (centromere protein B)
- A0A287ADF8
- CHD5 (chromodomain helicase DNA binding protein 5)
- LYAR (Ly1 antibody reactive)
- CDT1 (chromatin licensing and DNA replication factor 1)
- TSHZ3 (teashirt zinc finger homeobox 3)
- JRK (Jrk helix-turn-helix protein)
- ARID3A (AT-rich interaction domain 3A)
- BANF1 (barrier to autointegration nuclear assembly factor 1)
- A0A5G2RG11
- H2BK1 (H2B.K variant histone 1)
- A0A8W4FCQ5
- H1-3 (H1.3 linker histone, cluster member)
- H2BC11 (H2B clustered histone 11)
- LOC110261337
- BANF2 (BANF family member 2)
- H2BC8 (H2B clustered histone 8)
- ARID2 (AT-rich interaction domain 2)
- PALB2 (partner and localizer of BRCA2)
- H2BC26 (H2B clustered histone 26)
- OTP (orthopedia homeobox)
- H2BC1 (H2B clustered histone 1)
- TIGD7 (tigger transposable element derived 7)
- H2BC2 (H2B clustered histone 2)
- DNMT1 (DNA methyltransferase 1)
- LOC100155267 (histone H2B type 2-F-like)
- H2BC5 (H2B clustered histone 5)
- H2BL1 (H2B.L histone variant 1)
- JRKL
- HP1BP3 (heterochromatin protein 1 binding protein 3)
- ARID3B (AT-rich interaction domain 3B)
- TIGD4 (tigger transposable element derived 4)
- H2BC18 (H2B clustered histone 18)
- A0A5G2R2P2
- SMARCA1 (SWI/SNF related, matrix associated, actin dependent regulator of chromatin, subfamily a, member 1)
- TIGD3 (tigger transposable element derived 3)

Genes annotated directly: enables, IBA; IEA (13):
BCLAF1 BCLAF3 CRY2 GLYR1 ILF2 RLF SMARCA4 SMARCAD1 SMC1B SPTY2D1 TAF12 TAF4B THAP9

Genes annotated directly: enables, IBA (29):
A0A287BJ29 ATAD5 C1D CHD2 CHD6 CHD7 CHTF18 CRLF3 CRY1 DNASE1 DNASE1L1 DNASE1L3 DNMT3B LIN9 MTF2 NABP1 NABP2 PHF1 PHF19 RYBP SMC1A TAF4 TFPT THRAP3 TIMELESS
WDR76 YAF2 ZNF292 ZNF654

Genes annotated directly: contributes to, IEA (8):
- ERCC1 (ERCC excision repair 1, endonuclease non-catalytic subunit)
- GTF3C2 (general transcription factor IIIC subunit 2)
- GTF3C6 (general transcription factor IIIC subunit 6)
- LDB1 (LIM domain binding 1)
- MLXIPL (MLX interacting protein like)
- MRE11 (MRE11 homolog, double strand break repair nuclease)
- MXD3 (MAX dimerization protein 3)
- TAL1 (TAL bHLH transcription factor 1, erythroid differentiation factor)

Genes annotated directly: contributes to, IEA | enables, IEA (5):
- RFC3 (replication factor C subunit 3)
- SMAD4 (SMAD family member 4)
- ERCC4 (ERCC excision repair 4, endonuclease catalytic subunit)
- SMAD2 (SMAD family member 2)
- FOXH1 (forkhead box H1)

Genes annotated directly: enables, ISS (4):
ALB, APP, FOXL2, NME2
